# negative regulation of MAPK cascade

Organism: Xenopus laevis
Source: Gene Ontology annotations
Aspect: biological process
Evidence codes: IEA electronic annotation; IMP mutant phenotype; ISS sequence or structural similarity

Any process that stops, prevents, or reduces the frequency, rate or extent of signal transduction mediated by the MAPKKK cascade.

Genes annotated directly (2):
- dusp1.S (dual specificity phosphatase 1 S homeolog): acts upstream of or within, ISS; ISS (happens during female meiotic nuclear division); IEA
- dusp1.L (dual specificity phosphatase 1 L homeolog): acts upstream of or within, IMP (happens during female meiotic nuclear division) PMID:11854404; IMP (has input mapk1.S) PMID:9128253; ISS; IEA

Further genes annotated to more specific terms (6):
aida.S, dact1.L, dusp10.L, flcn.S, aida.L, dusp10.S

Identifier: GO:0043409
Synonyms: down regulation of MAPK cascade; down regulation of MAPKKK cascade; down-regulation of MAPK cascade; down-regulation of MAPKKK cascade; downregulation of MAPK cascade; downregulation of MAPKKK cascade
Parent terms: is a regulation of MAPK cascade; is a negative regulation of intracellular signal transduction
Regulates: negatively regulates MAPK cascade
Child terms with annotated genes: negative regulation of JNK cascade (5); negative regulation of ERK1 and ERK2 cascade (1)
